Organism: Mus musculus
Source: miEAA, NPInter mature

microRNAs (14):
mmu-miR-1192 mmu-miR-15a-3p mmu-miR-15b-3p mmu-miR-16-1-3p mmu-miR-1907 mmu-miR-195a-5p mmu-miR-195b mmu-miR-322-3p mmu-miR-409-3p mmu-miR-495-3p mmu-miR-497a-5p mmu-miR-6342 mmu-miR-6353 mmu-miR-6419

microRNA set: Rimklb
